# neurofibromatosis

Organism: Homo sapiens
Source: DISEASES (Jensen lab), knowledge channel; confidence from 1 to 5

A group of disorders characterized by an autosomal dominant pattern of inheritance with high rates of spontaneous mutation and multiple neurofibromas or neurilemmomas. NEUROFIBROMATOSIS 1 (generalized neurofibromatosis) accounts for approximately 95% of cases, although multiple additional subtypes (e.g., NEUROFIBROMATOSIS 2, neurofibromatosis 3, etc.) have been described. (From Neurochirurgie 1998 Nov;44(4):267-72)

Genes annotated directly (1):
- NF1 (neurofibromin 1): confidence 5, MedlinePlus

Further genes annotated to more specific terms (3):
- NF2 (NF2, moesin-ezrin-radixin like (MERLIN) tumor suppressor)
- SMARCB1 (SWI/SNF related BAF chromatin remodeling complex subunit B1)
- LZTR1 (leucine zipper like post translational regulator 1)

Identifier: DOID:8712
Synonyms: Multiple Neurofibroma; multiple neurofibromas; neurofibromatoses; neurofibromatosis syndrome; neurofibromatosis syndromes
Parent terms: is a autosomal dominant disease; is a RASopathy; is a Nervous System Heredodegenerative Disorders; is a Neurocutaneous Syndromes; is a Hereditary Neoplastic Syndromes; is a neurofibroma
Child terms with annotated genes: schwannomatosis (3)
